# BIOCARTA_TEL_PATHWAY

Organism: Rattus norvegicus
Source: MSigDB C2, Enrichment Map gene sets
Note: members projected from human orthologs

Genes (17):
Akt1, Bcl2, Egfr, Hsp90aa1, Igf1r, Kras, Myc, Ppp2ca, Prkca, Rb1, Tep1, Terf1, Tert, Tnks, Tp53, Xrcc5, Xrcc6
